Disease: Nephritis
Species: Homo sapiens
Database: DisGeNET, all sources
UMLS: C0027697
Class: Disease or Syndrome

Score 0.3 or more (9):
LGALS3 ALB LGALS9 FAS CCR5 HLA-B LEPR LGALS1 PLAU

Score 0.1 to 0.3 (40):
- CXCR2 (C-X-C motif chemokine receptor 2)
- ICAM1 (intercellular adhesion molecule 1)
- IL4 (interleukin 4)
- AGTR1 (angiotensin II receptor type 1)
- CASP8 (caspase 8)
- CCND2 (cyclin D2)
- CYP2J2 (cytochrome P450 family 2 subfamily J member 2)
- EDN1 (endothelin 1)
- PTK2B (protein tyrosine kinase 2 beta)
- ITGA4 (integrin subunit alpha 4)
- ITGAL (integrin subunit alpha L)
- ITGB2 (integrin subunit beta 2)
- SMAD6 (SMAD family member 6)
- SMAD7 (SMAD family member 7)
- PTK2 (protein tyrosine kinase 2)
- CCL3 (C-C motif chemokine ligand 3)
- SNRPD1 (small nuclear ribonucleoprotein D1 polypeptide)
- SERPINB7 (serpin family B member 7)
- COL4A5 (collagen type IV alpha 5 chain)
- MYH9 (myosin heavy chain 9)
- DNASE1 (deoxyribonuclease 1)
- FCGR2A (Fc gamma receptor IIa)
- FCGR2B (Fc gamma receptor IIb)
- C1QA (complement C1q A chain)
- COL4A3 (collagen type IV alpha 3 chain)
- SPP1 (secreted phosphoprotein 1)
- STAT4 (signal transducer and activator of transcription 4)
- C1R (complement C1r)
- CASP10 (caspase 10)
- CD151 (CD151 molecule (Raph blood group))
- COL4A4 (collagen type IV alpha 4 chain)
- CTLA4 (cytotoxic T-lymphocyte associated protein 4)
- DNASE1L3 (deoxyribonuclease 1L3)
- IRAK1 (interleukin 1 receptor associated kinase 1)
- PLG (plasminogen)
- THY1 (Thy-1 cell surface antigen)
- UMOD (uromodulin)
- ALMS1 (ALMS1 centrosome and basal body associated protein)
- TREX1 (three prime repair exonuclease 1)
- PTPN22 (protein tyrosine phosphatase non-receptor type 22)

Score below 0.1, mostly text-mined (247):
FCGR3A, TNF, CCL2, ACE, IGAN1, HLA-DRB1, HSP90B2P, IGHA1, IL6, IL10, TGFB1, CD40LG, FCGR3B, FLI1, CXCR3, IL1B, CXCL8, IL17A, LTA, MPO, IL22, NLRP3, RBM45, MIR155, ANXA2,
C3, CAMK4, CD40, CST3, FCN2, GAS6, CFH, HMGB1, HSP90AA1, IFNA1, IFNA13, IGHG3, IL10RA, IL18, ITGAM, LCN2, MBL2, MMP3, MYD88, NFE2L2, PAX2, PTEN, CXCL12, SOX9, TLR4,
TNFRSF1B, UCHL1, NPHS2, IKBKG, TNFSF13B, NLRP1, CD274, FOXP3, TLR7, IL23A, TLR9, NEIL3, CCR2, ACR, ACTN4, AGT, AIF1, ALOX15, ANGPT1, AXL, B2M, BCL2, BGN, BRAF, BTK,
CAST, CASP1, CASP3, CAV1, CD1C, CD28, CD86, CD34, CD44, CDKN2A, CCR1, ACKR2, COL4A2, CR1, CRP, CRYGD, CCN2, ATN1, EGFR, ELANE, ENO1, ERN1, ESR1, ETS1, FCAR,
FGF2, FLII, FN1, GABPA, GAPDH, GATA3, GSTT1, HLA-A, HLA-DQA1, HLA-DQB1, HSPE1, IRF8, IFN1@, IGBP1, IKBKB, IL1A, IL1RN, IL2, IL5, IL7R, IL11, CXCL10, KDR, CD46, MAP3K5,
MET, MMP8, MT1A, MT1B, MT1E, MT1F, MT1G, MT1H, MT1JP, MT1M, MT1L, MT1X, MT2A, MT-CO1, MT-CO2, MTNR1A, NEU1, NFKB1, NOS2, NOS3, CCN3, YBX1, OGG1, SERPINE1, PDCD1,
PDGFB, PF4, PLA2G1B, PODXL, MAPK3, PTGER2, PTGS1, PTGS2, PTPRC, PTPRO, PTX3, RELA, CCL5, SNRPA, SYT1, TRBV20OR9-2, TGFBR2, THRA, TIMP4, TLR3, TLR5, TM7SF2, SCGB1A1, VCAM1, VDR,
VEGFA, XK, YWHAZ, ST8SIA4, DDX39B, LST1, FGF23, BAP1, SOCS1, TNFSF10, SEMA5A, CLDN2, AIMP1, ADIPOQ, AIM2, THEMIS2, KLK4, RAPGEF5, IL18BP, TRAP1, DDX39A, TNIP1, IKZF1, SEMA3A, SPAG11B,
PROCR, CXCL13, TXNIP, PPARGC1A, BTG3, IL24, SLC7A9, PTGDR2, CIC, SIRT1, PADI4, RASGRP3, GREM1, HAVCR1, ERVW-1, MBL3P, TNFRSF12A, IL17RD, OTUB1, ALG1, VANGL2, HAMP, IL21, ACE2, GAS5,
ERVK-6, GORASP1, WNK1, VTCN1, HVCN1, IL17F, LRRK2, SLC15A4, EMB, PLB1, GPBAR1, NLRP6, SUMO4, MIR146A, MIR193A, MIR20A, MIR21, MT1IP, SPAG11A, ERVK-20, SKAP1-AS2, MTCO2P12
